Organism: Bos taurus
Source: Gene Ontology annotations
Aspect: molecular function
Evidence codes: IBA biological aspect of ancestor; IEA electronic annotation; ISS sequence or structural similarity

Genes annotated directly (2):
- GPR171: enables, ISS
- NPSR1: enables, IEA; IBA

Genes annotated directly: enables, IBA (4):
BRS3, CCKBR, NMBR, PRLHR

Genes annotated directly: enables, IBA; IEA (4):
- GPR83
- GRPR
- NMUR1
- NMUR2

Genes annotated directly: enables, IEA (6):
- GPR139
- NPBWR1
- NPBWR2
- NPFFR1
- NPFFR2
- NPY1R

Further genes annotated to more specific terms (26):
GAL, GALR1, GALR2, GALR3, GPR143, MC1R, MC2R, MC4R, MC5R, MCHR2, NPY2R, NPY4R, NPY5R, NTSR1, NTSR2, OPRM1, PROKR1, PROKR2, QRFPR, SSTR1, SSTR2, SSTR3, SSTR5, TACR1, TACR2,
TACR3

GO term: neuropeptide receptor activity
Combining with a neuropeptide to initiate a change in cell activity.
Identifier: GO:0008188
Parent terms: is a G protein-coupled peptide receptor activity
Child terms with annotated genes: neuromedin U receptor activity (2); bombesin receptor activity (2); galanin receptor activity (5); corticotropin receptor activity (4); beta-endorphin receptor activity (1); neuropeptide Y receptor activity (9); somatostatin receptor activity (4); tachykinin receptor activity (3); G protein-coupled neurotensin receptor activity (2); L-DOPA receptor activity (1)
